Cell type: Hematopoietic progenitor cell, Fetal liver
Species: Mus musculus
Database: CellMarker 2.0
Cell Ontology: CL:0002031
Papers: Comparative analysis of cell lineage differentiation during hepatogenesis in humans and mice at the single-cell transcriptome level. Cell research 2020 (PMID 32690901)
Tissue: Fetal liver
Condition: normal

Marker genes (4):
- Cd27 (CD27 antigen): experiment (PMID 32690901)
- Gmfg (glia maturation factor, gamma): experiment (PMID 32690901)
- Kit (Kit proto-oncogene receptor tyrosine kinase): experiment (PMID 32690901)
- Ptprc (protein tyrosine phosphatase receptor type C): experiment (PMID 32690901)
